Organism: Homo sapiens
Source: Alliance of Genome Resources disease annotations
Evidence codes: IAGP association of genotype and phenotype

Associated genes (1):
- FLT3LG (fms related receptor tyrosine kinase 3 ligand): implicated, IAGP

Disease: immunodeficiency 125
A B cell deficiency that is characterized by recurrent diarrhea and failure to thrive beginning in infancy followed by recurrent bacterial, viral, and fungal infections and that has material basis in homozygous mutation in the FLT3LG gene on chromosome 19q13.
Identifier: DOID:0061091
Synonyms: IMD125
Parent terms: is a autosomal recessive disease; is a B cell deficiency
